Organism: Homo sapiens
Source: DSigDB
Evidence: text mining of abstracts

Genes named with it (3):
- CXCR1 (C-X-C motif chemokine receptor 1): PMID 24993445, 22168689, 22369517, 24860350, 24684422
- PHETA1 (PH domain containing endocytic trafficking adaptor 1): PMID 23369538, 23711919, 24534577, 24534577, 21486046, 22385120
- ATP8A2 (ATPase phospholipid transporting 8A2): PMID 22831460, 21932038, 21685263, 24999857, 20601456, 21266468

Compound: BENZOYL PEROXIDE
